TEAD4 (part 4 of 4)
Homo sapiens, Harmonizome dataset ENCODE Transcription Factor Targets

TEA domain family member 4. This gene product is a member of the transcriptional enhancer factor (TEF) family of transcription factors, which contain the TEA/ATTS DNA-binding domain. It is preferentially expressed in the skeletal muscle, and binds to the M-CAT regulatory element found in promoters of muscle-specific genes to direct their gene expression. Alternatively spliced transcripts encoding distinct isoforms, some of which are translated through the use of a non-AUG (UUG) initiation codon, have been described for this gene. [provided by RefSeq, Jul 2008] (NCBI Entrez Gene Database, 7004)

Link: http://www.ncbi.nlm.nih.gov/gene/7004
Set type: transcription factor
Association: target gene-transcription factor associations by binding of transcription factor near transcription start site of gene
Measurement: transcription factor DNA-binding by ChIP-seq

Genes, continued:
ORC3, ORC4, ORC5, ORC6, ORM1, ORM2, ORMDL1, ORMDL2, ORMDL3, OS9, OSBP, OSBP2, OSBPL10, OSBPL11, OSBPL1A, OSBPL3, OSBPL5, OSBPL6, OSBPL7, OSBPL8, OSBPL9, OSCAR, OSER1, OSGEP, OSGEPL1,
OSGIN1, OSGIN2, OSMR, OSR2, OST4, OSTC, OSTF1, OSTM1, OTOL1, OTOP2, OTOP3, OTUB1, OTUB2, OTUD1, OTUD3, OTUD4, OTUD5, OTUD6B, OTUD7B, OTULIN, OTX1, OTX2-AS1, OVCA2, OVOL1, OVOL2,
OXA1L, OXCT1, OXCT2, OXGR1, OXLD1, OXNAD1, OXR1, OXSM, OXSR1, OXTR, P2RX1, P2RX4, P2RX5, P2RX5-TAX1BP3, P2RX6, P2RY1, P2RY11, P2RY14, P2RY2, P3H1, P3H2, P3H3, P4HA1, P4HA2, P4HB,
P4HTM, PA2G4, PA2G4P4, PAAF1, PABIR1, PABIR2, PABPC1, PABPC1L, PABPC4, PABPN1, PACRG, PACRGL, PACS1, PACS2, PACSIN2, PACSIN3, PAF1, PAFAH1B1, PAFAH1B2, PAFAH1B3, PAFAH2, PAG1, PAGR1, PAH, PAICS,
PAIP1, PAIP2, PAK1, PAK1IP1, PAK2, PAK3, PAK4, PAK5, PAK6, PAK6-AS1, PALB2, PALD1, PALM, PALM2AKAP2, PALM3, PALMD, PALS1, PAM, PAM16, PAMR1, PAN2, PAN3, PAN3-AS1, PANK1, PANK2,
PANK3, PANX1, PAPLN, PAPOLG, PAPPA, PAPPA2, PAPSS1, PAPSS2, PAQR3, PAQR4, PAQR7, PAQR8, PAQR9, PARD3, PARD6A, PARD6B, PARG, PARK7, PARL, PARN, PARP1, PARP12, PARP16, PARP2, PARP3,
PARP4, PARP6, PARP8, PARPBP, PARS2, PART1, PARVA, PASD1, PASK, PATJ, PATL1, PATZ1, PAWR, PAX3, PAX6, PAX6-AS1, PAX7, PAX8, PAXBP1, PAXBP1-AS1, PAXIP1, PAXX, PBDC1, PBK, PBLD,
PBRM1, PBX2, PBX3, PBXIP1, PC, PCBD1, PCBD2, PCBP1, PCBP1-AS1, PCBP2, PCBP4, PCCA, PCCB, PCDH1, PCDH10, PCDH12, PCDH17, PCDH20, PCDH7, PCDH8, PCDH9, PCDHA11, PCDHA12, PCDHA13, PCDHA4,
PCDHA5, PCDHA7, PCDHAC1, PCDHB13, PCDHB5, PCDHB7, PCDHGA1, PCDHGA11, PCDHGA2, PCDHGA3, PCDHGC3, PCED1A, PCED1B, PCF11, PCGF1, PCGF2, PCGF5, PCGF6, PCID2, PCIF1, PCK1, PCK2, PCLAF, PCLO, PCM1,
PCMT1, PCMTD2, PCNA, PCNA-AS1, PCNP, PCNT, PCNX1, PCNX3, PCNX4, PCOLCE, PCOLCE2, PCOTH, PCP4, PCSK1, PCSK2, PCSK4, PCSK5, PCSK9, PCTP, PCYOX1, PCYOX1L, PCYT1A, PCYT1B, PCYT2, PDAP1,
PDCD10, PDCD11, PDCD1LG2, PDCD2, PDCD2L, PDCD4, PDCD5, PDCD6, PDCD6IP, PDCD7, PDCL, PDCL3, PDE12, PDE3B, PDE4A, PDE4C, PDE4D, PDE4DIP, PDE5A, PDE6B, PDE6D, PDE7A, PDE8A, PDF, PDGFA,
PDGFB, PDGFC, PDGFD, PDGFRA, PDGFRB, PDGFRL, PDHA2, PDHB, PDHX, PDIA3, PDIA4, PDIA5, PDIA6, PDIK1L, PDK1, PDK2, PDLIM1, PDLIM2, PDLIM5, PDLIM7, PDP1, PDP2, PDPK1, PDPN, PDRG1,
PDS5A, PDS5B, PDSS1, PDSS2, PDXDC1, PDXDC2P-NPIPB14P, PDXK, PDXP, PDZD4, PDZD7, PDZD8, PDZK1, PDZK1IP1, PDZRN3, PEA15, PEAK1, PEAK3, PEAR1, PEBP1, PECAM1, PECR, PEF1, PEG10, PELI1, PELI2,
PELI3, PELO, PELP1, PEMT, PENK, PEPD, PER1, PER2, PER3, PERP, PES1, PET100, PET117, PEX1, PEX10, PEX11B, PEX11G, PEX12, PEX13, PEX14, PEX16, PEX19, PEX2, PEX26, PEX3,
PEX39, PEX5, PEX5L, PEX6, PEX7, PFAS, PFDN1, PFDN2, PFDN4, PFDN5, PFKFB1, PFKFB2, PFKFB3, PFKFB4, PFKL, PFKM, PFKP, PFN1, PFN2, PFN4, PGAM1, PGAM2, PGAM5, PGAP1, PGAP2,
PGAP3, PGBD1, PGBD2, PGBD4, PGC, PGD, PGF, PGGHG, PGGT1B, PGK1, PGLS, PGLYRP1, PGM1, PGM2, PGM2L1, PGM3, PGP, PGPEP1, PGRMC1, PGRMC2, PGS1, PHACTR1, PHACTR4, PHAF1, PHAX,
PHB1, PHB2, PHC2, PHC3, PHETA1, PHF1, PHF10, PHF12, PHF13, PHF14, PHF19, PHF2, PHF20, PHF21A, PHF21B, PHF23, PHF5A, PHF6, PHF7, PHF8, PHGDH, PHGR1, PHIP, PHKA1, PHKB,
PHKG2, PHLDA1, PHLDA2, PHLDA3, PHLDB1, PHLDB2, PHLDB3, PHLPP1, PHOSPHO2, PHOSPHO2-KLHL23, PHPT1, PHRF1, PHTF1, PHTF2, PHYH, PHYHIPL, PI4K2A, PI4K2B, PI4KA, PIAS1, PIAS3, PIAS4, PICALM, PIDD1, PIERCE1,
PIEZO1, PIEZO2, PIF1, PIGB, PIGC, PIGF, PIGG, PIGH, PIGK, PIGL, PIGM, PIGN, PIGO, PIGP, PIGQ, PIGR, PIGS, PIGT, PIGU, PIGV, PIGW, PIGX, PIGY, PIGZ, PIH1D1,
PIH1D2, PIK3AP1, PIK3C2A, PIK3C3, PIK3CA, PIK3CB, PIK3CG, PIK3IP1, PIK3R1, PIK3R2, PIK3R3, PIK3R4, PIKFYVE, PILRB, PIM1, PIM2, PIM3, PIMREG, PIN1, PINK1, PINX1, PIP4K2A, PIP4K2B, PIP4K2C, PIP5K1A,
PIP5K1B, PIP5K1C, PIP5KL1, PIPOX, PIR, PITHD1, PITPNA, PITPNB, PITPNC1, PITPNM1, PITRM1, PITX1, PITX2, PIWIL2, PIWIL3, PIWIL4, PJA2, PJVK, PKD1, PKD1L1-AS1, PKD1L2, PKD2, PKD2L2, PKDCC, PKDREJ,
PKHD1L1, PKIA, PKIB, PKIG, PKLR, PKM, PKMYT1, PKN1, PKN2, PKN3, PKNOX1, PKP2, PKP3, PKP4, PLA2G10, PLA2G12A, PLA2G12B, PLA2G15, PLA2G1B, PLA2G2E, PLA2G4B, PLA2G4C, PLA2G6, PLA2G7, PLA2R1,
PLAA, PLAAT1, PLAAT3, PLAAT4, PLAAT5, PLAC8, PLAC9, PLAG1, PLAGL1, PLAGL2, PLAT, PLAU, PLAUR, PLBD2, PLCB1, PLCB3, PLCB4, PLCD3, PLCE1, PLCG2, PLCL1, PLCL2, PLCXD1, PLCXD3, PLD1,
PLD2, PLD3, PLD6, PLEC, PLEKHA1, PLEKHA2, PLEKHA3, PLEKHA4, PLEKHA8, PLEKHA8P1, PLEKHB2, PLEKHD1, PLEKHF1, PLEKHF2, PLEKHG2, PLEKHG3, PLEKHG4, PLEKHG6, PLEKHG7, PLEKHH1, PLEKHH3, PLEKHJ1, PLEKHM2, PLEKHM3, PLEKHN1,
PLEKHO2, PLGLA, PLGRKT, PLIN1, PLIN2, PLIN3, PLK1, PLK2, PLK3, PLK4, PLLP, PLOD1, PLOD2, PLOD3, PLP2, PLPBP, PLPP1, PLPP2, PLPP3, PLPP5, PLPP6, PLPPR1, PLPPR2, PLPPR3, PLPPR4,
PLPPR5, PLRG1, PLS1, PLS3, PLSCR1, PLSCR2, PLSCR3, PLSCR4, PLTP, PLVAP, PLXDC1, PLXDC2, PLXNA2, PLXNA4, PLXNB1, PLXNB2, PLXNB3, PLXNC1, PLXND1, PM20D2, PMAIP1, PMEL, PMEPA1, PMF1, PMF1-BGLAP,
PMFBP1, PMM1, PMM2, PMP22, PMPCA, PMPCB, PMS1, PMS2, PMS2P1, PMS2P2, PMS2P3, PMS2P4, PMS2P5, PMVK, PNCK, PNISR, PNKD, PNKP, PNMA1, PNMA8A, PNMT, PNN, PNO1, PNOC, PNP,
PNPLA1, PNPLA2, PNPLA3, PNPLA4, PNPLA5, PNPLA6, PNPLA7, PNPLA8, PNPO, PNPT1, PNRC1, PNRC2, POC1A, POC1B, POC1B-GALNT4, POC5, PODNL1, PODXL, PODXL2, POFUT1, POFUT2, POFUT3, POFUT4, POGK, POGLUT1,
POGLUT2, POGLUT3, POGZ, POLA1, POLA2, POLB, POLD1, POLD3, POLD4, POLDIP2, POLDIP3, POLE, POLE2, POLE3, POLE4, POLG, POLG2, POLH, POLI, POLK, POLM, POLQ, POLR1A, POLR1B, POLR1C,
POLR1D, POLR1E, POLR1G, POLR2A, POLR2B, POLR2C, POLR2D, POLR2E, POLR2G, POLR2H, POLR2I, POLR2J, POLR2J2, POLR2J3, POLR2J4, POLR2K, POLR2L, POLR2M, POLR3A, POLR3B, POLR3C, POLR3D, POLR3E, POLR3F, POLR3G,
POLR3GL, POLR3H, POLR3K, POLRMT, POM121, POM121C, POM121L10P, POMC, POMGNT2, POMK, POMP, POMT1, POMT2, POMZP3, PON2, POP1, POP4, POP5, POP7, POPDC2, POR, PORCN, POT1, POU2F1, POU2F3,
POU3F1, POU3F2, POU3F3, POU4F2, POU4F3, POU6F1, PP14571, PPA1, PPA2, PPAN, PPAN-P2RY11, PPARD, PPARG, PPARGC1B, PPAT, PPBP, PPBPP2, PPCDC, PPCS, PPDPF, PPFIA1, PPFIA3, PPFIBP1, PPFIBP2, PPHLN1,
PPIA, PPIAL4A, PPIAL4C, PPIAL4D, PPIAL4E, PPIAL4F, PPIB, PPIC, PPID, PPIE, PPIF, PPIG, PPIH, PPIL1, PPIL2, PPIL3, PPIL4, PPIL6, PPIP5K1, PPM1A, PPM1B, PPM1D, PPM1E, PPM1F, PPM1G,
PPM1H, PPM1J, PPM1K, PPM1L, PPM1M, PPM1N, PPME1, PPOX, PPP1CA, PPP1CB, PPP1CC, PPP1R12A, PPP1R12B, PPP1R12C, PPP1R13L, PPP1R14A, PPP1R14B, PPP1R14C, PPP1R15A, PPP1R15B, PPP1R16B, PPP1R2, PPP1R21, PPP1R26, PPP1R27,
PPP1R35, PPP1R37, PPP1R3A, PPP1R3B, PPP1R3C, PPP1R3D, PPP1R3E, PPP1R3G, PPP1R7, PPP1R8, PPP1R9A, PPP1R9B, PPP2CA, PPP2CB, PPP2R1A, PPP2R1B, PPP2R2A, PPP2R3A, PPP2R3B, PPP2R3C, PPP2R5A, PPP2R5B, PPP2R5C, PPP2R5D, PPP2R5E,
PPP3CA, PPP3CA-DT, PPP3CB, PPP3CC, PPP3R1, PPP4C, PPP4R1, PPP4R2, PPP5C, PPP6C, PPP6R1, PPP6R2, PPP6R3, PPRC1, PPT1, PPTC7, PPWD1, PQBP1, PRAC1, PRAC2, PRADC1, PRAG1, PRAM1, PRAME, PRC1,
PRCC, PRCD, PRCP, PRDM1, PRDM10, PRDM10-DT, PRDM11, PRDM14, PRDM15, PRDM4, PRDM5, PRDM6, PRDM7, PRDM8, PRDX1, PRDX2, PRDX3, PRDX4, PRDX5, PRDX6, PREB, PRECSIT, PRELID1, PRELID2, PREP,
PREPL, PREX1, PREX2, PRF1, PRG2, PRG3, PRH1-PRR4, PRICKLE1, PRICKLE2, PRICKLE3, PRICKLE4, PRIM1, PRIM2, PRIMPOL, PRKAA1, PRKAA2, PRKAB1, PRKAB2, PRKACA, PRKACB, PRKAG1, PRKAG2, PRKAG3, PRKAR1B, PRKAR2A,
PRKAR2B, PRKCB, PRKCD, PRKCE, PRKCG, PRKCI, PRKCQ, PRKCSH, PRKD1, PRKDC, PRKN, PRKRA, PRKRIP1, PRKY, PRLHR, PRLR, PRM1, PRM3, PRMT1, PRMT2, PRMT2IP, PRMT3, PRMT5, PRMT6, PRMT7,
PRMT8, PRMT9, PRND, PRNP, PROC, PROCA1, PROCR, PRODH, PRODH2, PROK1, PROKR2, PROM1, PRORP, PRORSD1P, PROS1, PROSER1, PROSER2, PROSER3, PROX1, PROX2, PRP4K, PRPF18, PRPF19, PRPF3, PRPF31,
PRPF38A, PRPF38B, PRPF4, PRPF40A, PRPF40B, PRPF6, PRPF8, PRPH, PRPS1, PRPSAP1, PRPSAP2, PRR11, PRR12, PRR13, PRR14, PRR14L, PRR16, PRR18, PRR19, PRR32, PRR34, PRR7, PRR9, PRRC1, PRRC2C,
PRRG1, PRRG2, PRRT1, PRRT2, PRRT3, PRRT4, PRSS1, PRSS12, PRSS16, PRSS21, PRSS22, PRSS23, PRSS27, PRSS3, PRSS30P, PRSS35, PRSS36, PRSS45P, PRSS48, PRSS50, PRTFDC1, PRTG, PRUNE1, PRUNE2, PRX,
PRXL2A, PRXL2B, PSAP, PSAT1, PSCA, PSD, PSD2, PSD4, PSEN1, PSEN2, PSIP1, PSKH1, PSMA1, PSMA2, PSMA3, PSMA3-AS1, PSMA4, PSMA5, PSMA6, PSMA7, PSMA8, PSMB1, PSMB10, PSMB2, PSMB3,
PSMB4, PSMB5, PSMB6, PSMB7, PSMB8, PSMC1, PSMC2, PSMC3, PSMC3IP, PSMC4, PSMC5, PSMC6, PSMD1, PSMD10, PSMD11, PSMD12, PSMD13, PSMD14, PSMD3, PSMD4, PSMD5, PSMD6, PSMD7, PSMD8, PSMD9,
PSME1, PSME2, PSME3, PSME3IP1, PSME4, PSMG1, PSMG3, PSMG4, PSORS1C2, PSPC1, PSPH, PSRC1, PSTK, PSTPIP2, PTAR1, PTBP1, PTBP2, PTBP3, PTCD1, PTCD2, PTCD3, PTCH1, PTCH2, PTCHD1, PTDSS1,
PTDSS2, PTEN, PTGDR, PTGDR2, PTGDS, PTGER2, PTGER3, PTGER4, PTGES2, PTGES3, PTGFR, PTGFRN, PTGIR, PTGIS, PTGR1, PTGR2, PTGS2, PTH1R, PTH2, PTH2R, PTHLH, PTK2, PTK2B, PTK6, PTK7,
PTMA, PTMS, PTOV1, PTP4A1, PTP4A2, PTPA, PTPDC1, PTPN1, PTPN11, PTPN12, PTPN13, PTPN14, PTPN18, PTPN2, PTPN21, PTPN22, PTPN23, PTPN4, PTPN5, PTPN6, PTPN7, PTPN9, PTPRC, PTPRCAP, PTPRD,
PTPRE, PTPRF, PTPRG, PTPRH, PTPRJ, PTPRK, PTPRN, PTPRN2, PTPRO, PTPRR, PTPRS, PTPRT, PTPRU, PTPRVP, PTRH1, PTRH2, PTRHD1, PTS, PTTG1, PTTG1IP, PTTG2, PTX3, PUDP, PUF60, PUM1,
PUM3, PURA, PURB, PURG, PUS1, PUS10, PUS3, PUS7, PUS7L, PUSL1, PVALB, PVR, PVRIG, PVT1, PWP1, PWP2, PWWP2A, PXDC1, PXDN, PXK, PXMP2, PXN, PXT1, PXYLP1, PYCARD,
PYCR2, PYCR3, PYDC1, PYGL, PYGM, PYGO2, PYROXD1, PYROXD2, PYY, PYY2, QARS, QDPR, QKI, QPCTL, QPRT, QRFP, QRFPR, QRICH1, QRSL1, QSER1, QSOX1, QSOX2, QTGAL, QTMAN, QTRT2,
R3HCC1, R3HCC1L, R3HDM1, R3HDM4, RAB10, RAB11A, RAB11B, RAB11FIP1, RAB11FIP3, RAB11FIP4, RAB11FIP5, RAB12, RAB13, RAB14, RAB15, RAB17, RAB18, RAB19, RAB1A, RAB1B, RAB20, RAB21, RAB23, RAB24, RAB25,
RAB26, RAB27A, RAB27B, RAB28, RAB2A, RAB2B, RAB30, RAB31, RAB33A, RAB33B, RAB34, RAB35, RAB37, RAB39A, RAB3A, RAB3C, RAB3GAP1, RAB3GAP2, RAB3IP, RAB40C, RAB41, RAB42, RAB43, RAB4A, RAB4B,
RAB4B-EGLN2, RAB5A, RAB5B, RAB5C, RAB5IF, RAB6A, RAB6B, RAB7A, RAB8A, RAB9A, RABAC1, RABEP1, RABEP2, RABEPK, RABGAP1, RABGAP1L, RABGEF1, RABGGTA, RABGGTB, RABIF, RABL2B, RABL3, RABL6, RAC1, RAC2,
RAC3, RACGAP1, RACK1, RAD1, RAD17, RAD18, RAD21, RAD21-AS1, RAD21L1, RAD23A, RAD23B, RAD50, RAD51, RAD51AP1, RAD51AP2, RAD51C, RAD51D, RAD51L3-RFFL, RAD52, RAD54B, RAD54L, RAD54L2, RAD9A, RAD9B, RAET1K,
RAET1L, RAF1, RAI1, RAI14, RALA, RALB, RALBP1, RALGAPA2, RALGAPB, RALGDS, RALGPS2, RALY, RALYL, RAMAC, RAMP1, RAN, RANBP1, RANBP10, RANBP17, RANBP2, RANBP3, RANBP6, RANBP9, RANGAP1, RAP1A,
RAP1B, RAP1GAP, RAP1GDS1, RAP2A, RAP2B, RAP2C, RAPGEF1, RAPGEF3, RAPGEF5, RAPGEF6, RAPGEFL1, RAPH1, RARA, RARB, RARG, RARRES1, RARRES2, RARS1, RARS2, RASA1, RASA2, RASA3, RASA4CP, RASAL2, RASEF,
RASGEF1B, RASGEF1C, RASGRF1, RASGRP2, RASGRP3, RASGRP4, RASIP1, RASL10B, RASL11A, RASL11B, RASSF10, RASSF2, RASSF3, RASSF4, RASSF5, RASSF7, RASSF9, RAVER1, RAX, RB1, RB1CC1, RBBP4, RBBP5, RBBP6, RBBP8,
RBBP8NL, RBBP9, RBCK1, RBFA, RBFOX2, RBFOX3, RBIS, RBKS, RBL1, RBL2, RBM10, RBM12, RBM12B, RBM12B-AS1, RBM14, RBM14-RBM4, RBM15, RBM15B, RBM17, RBM18, RBM19, RBM20, RBM22, RBM23, RBM24,
RBM25, RBM26, RBM26-AS1, RBM27, RBM28, RBM3, RBM33, RBM34, RBM38, RBM39, RBM4, RBM42, RBM43, RBM45, RBM47, RBM48, RBM4B, RBM5, RBM6, RBM7, RBM8A, RBMS1, RBMS2, RBMS3, RBMX,
RBMXL1, RBP2, RBP4, RBP5, RBPJ, RBPJL, RBPMS, RBSN, RBX1, RC3H2, RCAN3, RCAN3AS, RCBTB1, RCC1, RCC2, RCCD1, RCE1, RCHY1, RCN1, RCOR1, RCOR2, RCOR3, RCSD1, RD3, RDH10,
RDH11, RDH13, RDH14, RDH5, RDX, RECQL, RECQL4, RECQL5, REDIC1, REEP3, REEP4, REEP5, REEP6, REL, RELA, RELB, RELCH, RELL1, RELL2, RELT, REM2, REP15, REPIN1, REPS1, RER1,
RERE, RERG, RESF1, RESP18, REST, RETREG2, RETREG3, RETSAT, REV1, REV3L, REX1BD, REXO1, REXO2, REXO4, RFC1, RFC2, RFC3, RFC4, RFC5, RFESD, RFFL, RFK, RFNG, RFPL1S, RFT1,
RFWD3, RFX1, RFX2, RFX3, RFX5, RFX7, RFXANK, RGCC, RGL1, RGL2, RGL3, RGL4, RGMA, RGMB, RGPD2, RGPD5, RGPD6, RGPD8, RGS10, RGS14, RGS16, RGS17, RGS18, RGS2, RGS4,
RGS5, RGS6, RGS7, RGS8, RGS9, RGS9BP, RHAG, RHBDD1, RHBDD2, RHBDD3, RHBDF1, RHBDF2, RHBDL1, RHCE, RHCG, RHD, RHEB, RHEBL1, RHEX, RHNO1, RHO, RHOA, RHOB, RHOBTB2, RHOBTB3,
RHOC, RHOD, RHOF, RHOG, RHOH, RHOQ, RHOT1, RHOT2, RHOU, RHPN1, RHPN1-AS1, RIBC1, RIC1, RIC3, RIC8A, RIC8B, RICTOR, RIDA, RIF1, RIGI, RILP, RILPL1, RILPL2, RIMKLA, RIMKLB,
RIMOC1, RIMS1, RIMS2, RIN1, RIN2, RIN3, RING1, RINT1, RIOK1, RIOK2, RIOK3, RIOX1, RIOX2, RIPK1, RIPK2, RIPK4, RIPOR1, RIPOR2, RIPOR3, RIPPLY2, RIT1, RITA1, RLF, RLIG1, RLIM,
RLN3, RMC1, RMDN1, RMDN3, RMI1, RMI2, RMND1, RMND5A, RMND5B, RMP64, RMRP, RMST, RNASE1, RNASE4, RNASEH1, RNASEH2A, RNASEH2B, RNASEH2C, RNASEK, RNASEK-C17orf49, RNASEL, RNASET2, RND1, RND2, RND3,
RNF10, RNF103, RNF103-CHMP3, RNF11, RNF111, RNF113A, RNF114, RNF115, RNF121, RNF122, RNF123, RNF125, RNF126, RNF128, RNF13, RNF130, RNF135, RNF138, RNF138P1, RNF139, RNF141, RNF144B, RNF145, RNF146, RNF149,
RNF150, RNF151, RNF157, RNF166, RNF167, RNF168, RNF169, RNF170, RNF175, RNF181, RNF182, RNF183, RNF185, RNF187, RNF19A, RNF19B, RNF2, RNF20, RNF207, RNF212, RNF213, RNF215, RNF216, RNF216P1, RNF217,
RNF217-AS1, RNF220, RNF223, RNF224, RNF24, RNF25, RNF26, RNF31, RNF32, RNF32-DT, RNF34, RNF38, RNF39, RNF4, RNF40, RNF41, RNF43, RNF44, RNF5P1, RNF6, RNF7, RNF8, RNFT1, RNFT2, RNGTT,
RNH1, RNMT, RNPC3, RNPEP, RNPS1, RNU11, RNU12, RNU4ATAC, RNU6ATAC, ROBO1, ROBO2, ROBO3, ROBO4, ROCK1P1, ROCK2, ROGDI, ROM1, ROMO1, ROPN1, ROPN1B, ROPN1L, ROR1, ROR2, RORA, RP1L1,
RP2, RP9P, RPA2, RPAIN, RPAP1, RPAP2, RPAP3, RPE, RPF1, RPF2, RPGR, RPGRIP1L, RPH3A, RPH3AL, RPIA, RPL10, RPL10A, RPL11, RPL12, RPL13, RPL13A, RPL13AP20, RPL13AP5, RPL14, RPL15,
RPL17, RPL17-C18orf32, RPL18, RPL18A, RPL19, RPL21, RPL21P28, RPL22, RPL22L1, RPL23, RPL23A, RPL24, RPL26, RPL26L1, RPL27, RPL27A, RPL28, RPL29, RPL3, RPL30, RPL31, RPL32, RPL32P3, RPL34, RPL35,
RPL35A, RPL36, RPL36A, RPL36A-HNRNPH2, RPL36AL, RPL37, RPL37A, RPL38, RPL39, RPL39L, RPL4, RPL41, RPL5, RPL6, RPL7, RPL7A, RPL7L1, RPL8, RPL9, RPLP0, RPLP1, RPLP2, RPN2, RPP14, RPP25,
RPP25L, RPP30, RPP38, RPP38-DT, RPP40, RPPH1, RPRD1B, RPRD2, RPRM, RPRML, RPS10, RPS10-NUDT3, RPS11, RPS12, RPS13, RPS14, RPS15, RPS15A, RPS16, RPS17, RPS19, RPS19BP1, RPS2, RPS20, RPS21,
RPS23, RPS24, RPS25, RPS26, RPS27, RPS27A, RPS27L, RPS28, RPS29, RPS3, RPS3A, RPS4X, RPS5, RPS6, RPS6KA1, RPS6KA2, RPS6KA3, RPS6KA4, RPS6KA5, RPS6KB1, RPS6KB2, RPS6KC1, RPS7, RPS8, RPS9,
RPSA, RPSA2, RPSAP52, RPTOR, RPUSD1, RPUSD2, RPUSD3, RPUSD4, RRAD, RRAGA, RRAGC, RRAGD, RRAS, RRBP1, RREB1, RRM1, RRM2, RRM2B, RRN3, RRN3P1, RRN3P2, RRN3P3, RRP1, RRP12, RRP15,
RRP1B, RRP7A, RRP8, RRP9, RRS1, RSAD1, RSBN1, RSBN1L, RSF1, RSL1D1, RSL24D1, RSPH14, RSPH3, RSPH6A, RSPO1, RSPO2, RSPO3, RSPRY1, RSRC1, RSRC2, RSRP1, RSU1, RTBDN, RTCA, RTEL1,
RTEL1-TNFRSF6B, RTF2, RTKN, RTKN2, RTL10, RTL8A, RTL8C, RTN2, RTN3, RTN4, RTN4IP1, RTN4R, RTTN, RUBCN, RUBCNL, RUFY1, RUFY2, RUFY3, RUFY4, RUMY2, RUMY4, RUNDC1, RUNDC3A, RUNDC3B, RUNX1T1,
RUSC1, RUSC1-AS1, RUSC2, RUSF1, RUVBL1, RUVBL2, RWDD1, RWDD2A, RWDD2B, RWDD3, RWDD4, RXFP3, RXFP4, RXRA, RYBP, RYK, RYR1, RYR2, S100A1, S100A10, S100A11, S100A13, S100A2, S100A3, S100A4,
S100A5, S100B, S100P, S100PBP, S100Z, S1PR1, S1PR3, S1PR4, SAA4, SAAL1, SAC3D1, SACK1A, SACK1B, SACK1D, SACK1E, SACK1F, SACK1G, SACK1H, SACM1L, SAE1, SAFB, SAFB2, SAG, SAGE1, SALL1,
SALL2, SALL4, SAMD1, SAMD10, SAMD11, SAMD13, SAMD14, SAMD4A, SAMD4B, SAMD5, SAMD8, SAMHD1, SAMSN1, SAMTOR, SAP130, SAP18, SAP25, SAP30, SAP30BP, SAP30L, SAPCD2, SAR1A, SAR1B, SARAF, SARDH,
SARM1, SARNP, SARS1, SARS2, SART1, SART3, SASH1, SASS6, SAT1, SAT2, SAV1, SAXO2, SAXO4, SAXO6, SAYSD1, SBDS, SBDSP1, SBF2, SBK2, SBK3, SBNO2, SCAF1, SCAF11, SCAF4, SCAF8,
SCAI, SCAMP1, SCAMP3, SCAMP4, SCAMP5, SCAND1, SCAND2P, SCAP, SCARA3, SCARB1, SCARB2, SCARF2, SCARNA13, SCARNA16, SCARNA17, SCARNA2, SCARNA20, SCARNA27, SCCPDH, SCD, SCD5, SCEL, SCFD1, SCFD2, SCG2,
SCG3, SCG5, SCGB1A1, SCGB1C1, SCGB1D2, SCGN, SCHIP1, SCIN, SCLT1, SCLY, SCMH1, SCML1, SCML2, SCN1A, SCN1B, SCN2A, SCN2B, SCN3B, SCN5A, SCN8A, SCN9A, SCNM1, SCNN1A, SCNN1D, SCNN1G,
SCO1, SCO2, SCOC, SCRIB, SCRN1, SCRN2, SCRN3, SCRT1, SCRT2, SCT, SCUBE1, SCUBE3, SCYL1, SCYL2, SCYL3, SDAD1, SDC1, SDC2, SDC3, SDC4, SDCBP, SDCCAG8, SDE2, SDF2, SDF2L1,
SDF4, SDHA, SDHAF1, SDHAF2, SDHAF3, SDHAF4, SDHAP1, SDHAP3, SDHB, SDHC, SDHD, SDK1, SDK2, SDR39U1, SDSL, SEC11A, SEC11C, SEC13, SEC14L1, SEC14L4, SEC14L5, SEC16A, SEC16B, SEC22A, SEC22B,
SEC22C, SEC23A, SEC23B, SEC23IP, SEC24A, SEC24B, SEC24B-AS1, SEC24C, SEC24D, SEC31A, SEC61A1, SEC61B, SEC61G, SEC62, SEC63, SECISBP2, SECISBP2L, SECTM1, SEH1L, SEL1L3, SELENOF, SELENOH, SELENOI, SELENOK, SELENOM,
SELENOP, SELENOT, SELENOV, SELENOW, SEM1, SEMA3B, SEMA3C, SEMA3E, SEMA3F, SEMA4A, SEMA4B, SEMA4C, SEMA4F, SEMA4G, SEMA5A, SEMA5B, SEMA6A, SEMA6B, SEMA6C, SENP1, SENP2, SENP3, SENP3-EIF4A1, SENP5, SENP6,
SENP7, SEPHS1, SEPHS2, SEPSECS, SEPT5-GP1BB, SEPTIN1, SEPTIN10, SEPTIN11, SEPTIN2, SEPTIN5, SEPTIN6, SEPTIN7, SEPTIN7P2, SEPTIN8, SEPTIN9, SERAC1, SERBP1, SERF2, SERF2-C15ORF63, SERGEF, SERHL, SERHL2, SERINC1, SERINC2, SERINC3,
SERINC4, SERINC5, SERP1, SERPINA10, SERPINA11, SERPINA12, SERPINA3, SERPINA6, SERPINA7, SERPINA9, SERPINB1, SERPINB6, SERPINB8, SERPINB9, SERPINC1, SERPIND1, SERPINE1, SERPINE2, SERPINF1, SERPINF2, SERPING1, SERPINH1, SERPINI1, SERTAD1, SERTAD2,
SERTAD3, SERTAD4, SERTAD4-AS1, SERTM1, SESN1, SESN2, SESN3, SESTD1, SET, SETBP1, SETD1A, SETD1B, SETD2, SETD3, SETD4, SETD5, SETD6, SETD7, SETD9, SETDB1, SETDB2, SETMAR, SETX, SEZ6, SEZ6L,
SEZ6L2, SF1, SF3A1, SF3A2, SF3A3, SF3B1, SF3B2, SF3B3, SF3B4, SF3B5, SF3B6, SFI1, SFN, SFPQ, SFR1, SFRP1, SFRP2, SFRP4, SFRP5, SFSWAP, SFT2D1, SFT2D2, SFT2D3, SFTA3, SFTPD,
SFXN2, SFXN3, SFXN5, SGCE, SGCZ, SGF29, SGIP1, SGK2, SGK3, SGMS1, SGMS2, SGO1, SGO2, SGPL1, SGPP2, SGSH, SGSM2, SGSM3, SGTA, SGTB, SH2B1, SH2B2, SH2B3, SH2D1A, SH2D2A,
SH2D3A, SH2D4A, SH2D5, SH2D7, SH3BGR, SH3BGRL, SH3BGRL2, SH3BGRL3, SH3BP1, SH3BP2, SH3BP5, SH3BP5L, SH3D19, SH3GL1, SH3GL2, SH3GL3, SH3GLB1, SH3GLB2, SH3KBP1, SH3PXD2A, SH3RF1, SH3RF2, SH3RF3, SH3TC1, SH3TC2,
SH3YL1, SHARPIN, SHB, SHBG, SHC1, SHC3, SHCBP1, SHE, SHF, SHFL, SHISA2, SHISA7, SHISA9, SHISAL2A, SHISAL2B, SHKBP1, SHLD1, SHLD2, SHMT1, SHMT2, SHOC2, SHOX2, SHPK, SHPRH, SHQ1,
SHROOM1, SHROOM3, SHTN1, SIAH1, SIAH2, SIAH3, SIDT2, SIGLEC5, SIGLEC6, SIGLECL1, SIGMAR1, SIK1, SIK2, SIK3, SIKE1, SIL1, SIN3A, SIN3B, SINHCAF, SIPA1, SIPA1L3, SIRAL1, SIRAL2, SIRT1, SIRT2,
SIRT3, SIRT4, SIRT5, SIRT6, SIRT7, SIT1, SIVA1, SIX2, SIX4, SIX5, SIX6, SKA2, SKA3, SKAP2, SKI, SKIDA1, SKIL, SKOR1, SKP1, SKP2, SLAIN2, SLAMF6, SLAMF9, SLBP, SLC10A3,
SLC10A4, SLC10A5, SLC10A7, SLC11A2, SLC12A2, SLC12A4, SLC12A5, SLC12A7, SLC12A8, SLC12A9, SLC13A2, SLC13A3, SLC14A1, SLC14A2, SLC15A1, SLC15A3, SLC15A4, SLC16A1, SLC16A10, SLC16A12, SLC16A14, SLC16A3, SLC16A4, SLC16A5, SLC16A6,
SLC16A8, SLC17A1, SLC17A2, SLC17A3, SLC17A5, SLC17A6, SLC17A7, SLC17A9, SLC18A1, SLC18A2, SLC18A3, SLC18B1, SLC19A1, SLC19A2, SLC1A1, SLC1A4, SLC1A5, SLC20A1, SLC20A2, SLC22A11, SLC22A13, SLC22A15, SLC22A23, SLC22A3, SLC22A31,
SLC22A4, SLC22A5, SLC22A8, SLC22A9, SLC23A1, SLC23A3, SLC24A2, SLC25A1, SLC25A10, SLC25A11, SLC25A12, SLC25A13, SLC25A14, SLC25A15, SLC25A16, SLC25A19, SLC25A20, SLC25A21, SLC25A22, SLC25A23, SLC25A24, SLC25A25, SLC25A28, SLC25A29, SLC25A3,
SLC25A30, SLC25A32, SLC25A33, SLC25A35, SLC25A36, SLC25A37, SLC25A38, SLC25A39, SLC25A4, SLC25A40, SLC25A42, SLC25A44, SLC25A45, SLC25A46, SLC25A48, SLC25A5, SLC25A5-AS1, SLC25A51, SLC25A6, SLC26A1, SLC26A11, SLC26A2, SLC26A4, SLC26A5, SLC26A6,
SLC26A8, SLC26A9, SLC27A2, SLC27A4, SLC27A5, SLC27A6, SLC29A1, SLC29A2, SLC29A3, SLC2A1, SLC2A10, SLC2A11, SLC2A12, SLC2A2, SLC2A3, SLC2A4, SLC2A4RG, SLC2A8, SLC30A1, SLC30A10, SLC30A5, SLC30A6, SLC30A7, SLC31A1, SLC32A1,
SLC33A1, SLC33A2, SLC34A2, SLC35A1, SLC35A2, SLC35A3, SLC35A4, SLC35A5, SLC35B1, SLC35B2, SLC35B3, SLC35B4, SLC35C1, SLC35H1, SLC49A3, SLC49A4, SLC60A2, SLC61A1, SLC66A1, SLC66A1LP, SLC66A2, SLC66A3, SLC67A1, SLC67A1-AS, SLC71A1,
SLC75A1, SLC9A3-OT1, SLEAR, SLF1, SLF2, SLIRP-OT1, SLX9, SMIM26, SMIM29, SNHG28, SNHG29, SNHG32, SNORD139, SNU13, SPEN-AS1, SPINDOC, SPMIP3, SPMIP4, SPMIP6, SPOUT1, SPRING1, SRARP, STEEP1, STMP1, STN1,
STUM, SVBP, TAFA2, TAFA4, TASOR, TASOR2, TCIM, TEDC1, TEDC2, TEKTL1, TENT2, TENT4A, TENT5A, TENT5B, TENT5C, TEPSIN, TESMIN, TEX44, THAP12, TIMCC, TIMM29, TLE5, TLNRD1, TMEM121B, TMEM131L,
TMEM132E-DT, TMEM250, TMEM266, TMEM267, TMEM268, TMEM272, TMEM273, TMEM94, TMT1A, TMT1B, TNFRSF10A-DT, TOGARAM1, TOP6BL, TRAPPC14, TRIR, TRMO, TSLIG2, TSLIG3A, TSLIG3B, TSLIG3C, TSPOAP1, TWNK, UQCC4, UQCC6, UTP25,
UTP4, VCF1, VCF2, VIRMA, VMA22, VPS26C, VPS35L, VPS50, VSIR, WASHC2A, WASHC2C, WASHC4, WASHC5, WDCP, WDR97, WHRN, XTBD1, YJU2, YJU2B, YWHAH-AS1, ZBED11, ZBED8L, ZFTRAF1, ZNF22-AS1, ZNF473CR,
ZNG1A, ZNG1B, ZNG1C, ZNG1E, ZNG1F
